Disease: Situs ambiguus
Species: Homo sapiens
Database: DisGeNET, all sources
UMLS: C0266642
Class: Congenital Abnormality

Score 0.3 or more (15):
MMP21 ACVR2B ZIC3 NODAL CFAP53 LEFTY2 DNAH5 SHROOM3 PKD1L1 DNAH9 GDF1 CRIPTO LZTFL1 CFC1 BCL9L

Score 0.1 to 0.3 (4):
CRELD1 GATA4 GATA6 NR2F2

Score below 0.1, mostly text-mined (36):
- GJA1 (gap junction protein alpha 1)
- TBX6 (T-box transcription factor 6)
- ZIC1 (Zic family zinc finger 1)
- DNAH11 (dynein axonemal heavy chain 11)
- DHCR7 (7-dehydrocholesterol reductase)
- DNAH6 (dynein axonemal heavy chain 6)
- FGF8 (fibroblast growth factor 8)
- FGF12 (fibroblast growth factor 12)
- FGFR4 (fibroblast growth factor receptor 4)
- GLI2 (GLI family zinc finger 2)
- GRK5 (G protein-coupled receptor kinase 5)
- FOXA2 (forkhead box A2)
- MNDA (myeloid cell nuclear differentiation antigen)
- NFATC1 (nuclear factor of activated T cells 1)
- PCBD1 (pterin-4 alpha-carbinolamine dehydratase 1)
- PFKP (phosphofructokinase, platelet)
- PKD2 (polycystin 2, transient receptor potential cation channel)
- PPP4C (protein phosphatase 4 catalytic subunit)
- SHH (sonic hedgehog signaling molecule)
- TBX1 (T-box transcription factor 1)
- FOXH1 (forkhead box H1)
- WDR5 (WD repeat domain 5)
- NUP188 (nucleoporin 188)
- NIPBL (NIPBL cohesin loading factor)
- DNAI1 (dynein axonemal intermediate chain 1)
- SESN1 (sestrin 1)
- RNF115 (ring finger protein 115)
- GALNT11 (polypeptide N-acetylgalactosaminyltransferase 11)
- DYNC2H1 (dynein cytoplasmic 2 heavy chain 1)
- DNAAF1 (dynein axonemal assembly factor 1)
- RIPPLY2 (ripply transcriptional repressor 2)
- DNAH10 (dynein axonemal heavy chain 10)
- NPHP4 (nephrocystin 4)
- DNAAF3 (dynein axonemal assembly factor 3)
- AGMO (alkylglycerol monooxygenase)
- MIR302F (microRNA 302f)
